# response to angiotensin (GO:1990776)

Organism: Rattus norvegicus
Source: miEAA, GO Annotations indirect mature

microRNAs (3):
- rno-miR-133a-5p
- rno-miR-155-5p
- rno-miR-29b-3p
